Compounds and their targets, Probes & Drugs
Organism: Homo sapiens

Symplostatin 5: ELANE (biochemical pActivity 6.84; cellular pActivity 7.07)
ZD-8321: ELANE (biochemical pActivity 6.87)
PD181262: ELANE (biochemical pActivity 6.9)
PD179514: ELANE (biochemical pActivity 6.94)
PD180572: ELANE (biochemical pActivity 6.96)
Ac-Ala-Pro-Val-(2-benzoxazole): ELANE (biochemical pActivity 7.14)
L-658,758: ELANE (biochemical pActivity 7.22)
PD129004: ELANE (biochemical pActivity 7.25); GLUP (covalent; biochemical pActivity 5.43)
FR-901277: ELANE (biochemical pActivity 7.34); CELA1 (biochemical pActivity 6.58); CELA2A (biochemical pActivity 6.58)
BI-5525: ELANE (biochemical pActivity 7.4)
PD179515: ELANE (biochemical pActivity 7.46)
AE-3763: ELANE (biochemical pActivity 7.54)
PD195140: ELANE (biochemical pActivity 7.54); CELA1 (inhibitor; covalent)
Neutrophil elastase inhibitor 3: ELANE (biochemical pActivity 7.57)
GW-311616: ELANE (biochemical pActivity 7.66); CELA1 (inhibitor; covalent)
Freselestat: ELANE (biochemical pActivity 7.92)
AX-9657: ELANE (biochemical pActivity 8.15)
BAY-948: ELANE (biochemical pActivity 8.37); CYP2C9 (biochemical pActivity 5.7)
PD181382: ELANE (biochemical pActivity 8.41)
Freselestat: ELANE (biochemical pActivity 8.45)
PD181066: ELANE (biochemical pActivity 8.66)
PD120339: ELANE (biochemical pActivity 8.74)
PD195013: ELANE (biochemical pActivity 8.89); CELA1 (inhibitor; covalent)
PD181068: ELANE (biochemical pActivity 8.92)
CE-1037: ELANE (biochemical pActivity 8.93)
PD181314: ELANE (biochemical pActivity 9.07)
ICI-200880: ELANE (biochemical pActivity 9.3)
WIN-63395: ELANE (biochemical pActivity 9.57)
PD136127: ELANE (covalent)
PD136129: ELANE (covalent)
PD136131: ELANE (covalent)
PD136133: ELANE (covalent)
PD136135: ELANE (covalent)
PD136137: ELANE (covalent)
PD136139: ELANE (covalent)
PD136141: ELANE (covalent)
PD136143: ELANE (covalent)
PD136145: ELANE (covalent)
PD136147: ELANE (covalent)
PD136149: ELANE (covalent)
